# Hypogonadism

Organism: Homo sapiens
Source: Enrichr library Jensen DISEASES
Set type: genes associated with a disease
Resource: http://diseases.jensenlab.org/

Genes (65):
ALMS1, AMH, AR, BBS1, BBS10, BBS4, BGLAP, C1orf56, CALCA, CHD7, CTDP1, CYP11A1, CYP17A1, CYP19A1, DCAF17, DHH, DMRT1, DMRT2, FGF8, FGFR1, FOXL2, FSHB, FSHR, GHRH, GNRH1,
GNRHR, HBB, HESX1, HFE, HS6ST1, IGF1, IHH, INS, INSL3, KISS1, KISS1R, KLK3, LEP, LHB, LHCGR, NR0B1, NR5A1, PDE5A, POMC, PRL, PROK2, PROKR2, PROP1, PTER, PTH,
RAB3GAP1, RNF216, SARM1, SHBG, SLC29A3, SNORD116, SOX3, SOX9, SRY, STS, SULT2A1, TAC3, TACR3, TRH, WT1
